Organism: Homo sapiens
Source: ChEA3 tissue library, circulatory
Content: genes co-expressed with the factor in samples of this tissue

Co-expressed genes (300):
AC013470.8, CACNA1E, AC004386.4, IFNL3P1, KAT7, LRRC4C, HTATSF1P1, KLHDC7A, AC091493.1, ASIC2, UBTFL11, NMD3, DPP6, GGT6, OPRK1, G6PC2, RP11-401N16.2, SLC17A8, LYPD4, RP11-613H2.2, TCF24, CRB1, Z97634.3, OR9Q1, SYT12,
ARX, GRM3, CIROZ, NEK8, RP5-928E24.4, ADAM29, MYO3B, SENP7, RP11-629F19.1, CPEB1, RP11-492D6.3, ARHGAP44, RP1-296G17.3, RP11-154D6.2, CNOT7, PPIL6, OR51E2, ZNF688, MARCHF6, CICP27, AC013474.4, RND2, AARS1P1, ABC12-47043100G14.2, ABHD17AP7,
AC003958.6, AC004062.2, AC004866.1, AC005040.3, AC005042.1, AC005176.1, AC005176.3, AC005178.1, AC005626.3, AC005741.2, AC005777.3, AC005794.1, AC006070.12, AC006133.7, AC006328.1, AC006328.9, AC006335.10, AC006390.4, AC006499.9, AC007115.3, AC007322.1, AC007322.3, AC007322.5, AC007742.3, AC007967.2,
AC007967.4, AC008622.1, AC008641.1, AC008984.7, AC009161.1, LINC03052, AC009237.6, AC009477.7, AC009480.4, AC009491.1, AC009892.2, AC009947.5, AC009969.1, AC010086.5, AC010141.1, AC010141.6, AC010141.8, AC010154.2, AC010518.2, AC010518.3, AC011233.2, AC011380.1, AC012005.2, AC012075.1, AC012363.1,
AC013410.2, AC013442.1, AC015818.6, AC016734.1, AC018696.4, AC018880.1, AC018902.1, AC019185.3, AC022210.1, AC023274.4, AC023274.6, AC024082.3, AC026449.1, AC027124.2, AC027124.3, AC053503.2, AC055866.1, AC062016.3, AC063956.1, AC063956.2, AC068287.1, AC069499.1, AC073130.2, AC073464.6, AC078974.2,
AC087499.8, AC087651.1, AC090955.5, AC091069.1, AC091304.1, AC092170.1, AC092601.1, AC092628.3, AC097463.2, AC097499.2, AC098784.1, AC103563.3, AC103563.6, AC104581.1, AC105009.1, AC106901.1, AC112719.1, AC114755.2, AC126407.1, AC127391.3, AC133104.2, AC136616.3, AC137675.1, AC138623.1, AC171558.2,
ADAM20P3, AF196972.10, AF228730.5, AF238380.8, AGPAT5P1, AL031601.4, AL049872.1, AL135842.1, AL138751.1, AL158839.1, AL162426.1, AL356135.1, AL591704.7, AL645922.1, AP000244.11, AP000350.8, AP000567.27, AP000648.3, AP000705.6, AP000859.4, AP001506.1, AP001888.1, AP006294.2, AP1B1P2, APOOP3,
ARAFP1, ARAFP2, ARAFP3, ARL2BPP7, ARL2BPP8, ARL5AP1, ATP5MC1P8, ATP6V0E1P4, B3GNT2P1, BCRP9, BNIP3P31, BOD1P2, BOLA3P1, BPY2DP, BRD9P1, BRK1P2, BRWD1P1, BRWD1P2, BTBD7P2, BTG4P1, BUB1P1, C1QL1P1, CDRT15P5, C2orf69P4, CALML5,
CDY12P, CDY13P, CDY14P, CDY15P, CDY17P, CDY19P, CDY1B, CDY23P, CDY2B, CDY5P, CDY8P, CDY9P, CEND1P1, CFTRP3, CH17-132F21.4, CH17-184J24.2, CH17-184J24.3, CH17-184J24.4, CH17-184J24.5, CH17-212P11.6, CH17-212P11.8, CH17-220P3.1, CH17-220P3.2, CH17-220P3.3, CH17-223I5.1,
CH17-223I5.10, CH17-223I5.7, CH17-333M13.2, CH17-60O17.6, CHEK2P3, CHEK2P4, CLUHP2, COX6CP8, CR753845.1, CR759815.1, CR847794.1, CRIP1P1, CRYGEP, CRYGGP, CST11, CST9LP2, CSTP1, CT45A8, CT45A9, CT476828.1, CT476828.10, CT476828.11, CT476828.12, CT476828.13, CT476828.14,
CT476828.15, CT476828.16, CT476828.17, CT476828.18, CT476828.19, CT476828.2, CT476828.22, CT476828.23, CT476828.24, CT476828.25, CT476828.3, CT476828.4, CT476828.6, CT476828.7, CT476828.8, CT476828.9, CT47A1, CT47A10, CT47A2, CT47A3, CT47A4, CT47A5, CT47A6, CT47A7, CT47A8,
CT47A9, CTA-21C21.1, CTA-415G2.2, CTB-47B8.4, CTB-60E11.12, CTB-83J4.3, CTC-233O10.1, CTC-258N23.3, CTC-281M20.3, CTC-394G3.1, CTC-457E21.4, CTC-457E21.7, CTC-550B14.10, CTC-575C13.3, CTC-661I16.2, CTD-2008P7.7, CTD-2031P19.4, CTD-2054H24.1, CTD-2057D4.2, CTD-2132H18.3, CTD-2132H18.5, CTD-2151A2.2, CTD-2151A2.3, CTD-2151L9.2, CTD-2194M22.1

Transcription factor: TBR1 (T-box brain transcription factor 1)
